# Mastocytosis, Systemic

Organism: Homo sapiens
Source: Harmonizome dataset HuGE Navigator Gene-Phenotype Associations
Set type: phenotype
Association: gene-phenotype associations by automated GWAS curation
Measurement: genetic association by text-mining

Genes (10):
IDH1 EZH2 ASXL1 CBL IDH2 IL13 DNMT3A KIT TPSAB1 TET2
